single-stranded RNA binding
Macaca mulatta, Gene Ontology annotations

Binding to single-stranded RNA.

Identifier: GO:0003727
Synonyms: ssRNA binding
Parent terms: is a RNA binding
Child terms with annotated genes: steroid receptor RNA activator RNA binding (1); poly-pyrimidine tract binding (18); RNA strand annealing activity (3); poly-purine tract binding (29)
Aspect: molecular function
Evidence codes: IBA biological aspect of ancestor; IEA electronic annotation

Genes annotated directly (3):
- DDX60 (DExD/H-box helicase 60): enables, IBA; IEA
- STRBP (spermatid perinuclear RNA binding protein): enables, IBA; IEA
- DHX58 (DExH-box helicase 58): enables, IBA; IEA

Genes annotated directly: enables, IEA (24):
A1CF, AGO2, AQR, CBX4, CBX6, CBX8, DDX11, DHX9, DLX2, HNRNPF, HNRNPU, IFIT5, IGHMBP2, JMJD6, LONP1, LSM14A, MSI1, MSI2, PIWIL1, SNRPC, TLR7, TLR8, TSN, TSNAX

Genes annotated directly: enables, IEA; IBA (5):
- AGO1 (argonaute RISC component 1)
- AGO3 (argonaute RISC catalytic component 3)
- AGO4 (argonaute RISC component 4)
- LACTB2 (lactamase beta 2)
- RIGI (RNA sensor RIG-I)

Genes annotated directly: enables, IBA (9):
- CNBP (CCHC-type zinc finger nucleic acid binding protein)
- DDX60L (DExD/H-box 60 like)
- EXOSC10 (exosome component 10)
- ILF3 (interleukin enhancer binding factor 3)
- RBM11 (RNA binding motif protein 11)
- RBM7 (RNA binding motif protein 7)
- ZCCHC13 (zinc finger CCHC-type containing 13)
- ZFR (zinc finger RNA binding protein)
- ZFR2 (zinc finger RNA binding protein 2)

Further genes annotated to more specific terms (32):
- U2AF2 (U2 small nuclear RNA auxiliary factor 2)
- PUS1 (pseudouridine synthase 1)
- ZC3H14 (zinc finger CCCH-type containing 14)
- RBMS1 (RNA binding motif single stranded interacting protein 1)
- MCRS1 (microspherule protein 1)
- PABPC1L2B (poly(A) binding protein cytoplasmic 1 like 2B)
- A0A1D5QGV1
- PNPT1 (polyribonucleotide nucleotidyltransferase 1)
- PABPN1L (PABPN1 like, cytoplasmic)
- RBMS3 (RNA binding motif single stranded interacting protein 3)
- DIS3L2 (DIS3 like 3'-5' exoribonuclease 2)
- PATL1 (PAT1 homolog 1, processing body mRNA decay factor)
- FXR1 (FMR1 autosomal homolog 1)
- PABPC3 (poly(A) binding protein cytoplasmic 3)
- PABPC1L (poly(A) binding protein cytoplasmic 1 like)
- PABPC5 (poly(A) binding protein cytoplasmic 5)
- FMR1 (Fragile X messenger ribonucleoprotein 1)
- DDX1 (DEAD-box helicase 1)
- LARP4 (La ribonucleoprotein 4)
- PAN3 (poly(A) specific ribonuclease subunit PAN3)
- KHDRBS1 (KH RNA binding domain containing, signal transduction associated 1)
- PPIE (peptidylprolyl isomerase E)
- PABPC1 (poly(A) binding protein cytoplasmic 1)
- ATXN1 (ataxin 1)
- EIF4A3 (eukaryotic translation initiation factor 4A3)
- RBMS2 (RNA binding motif single stranded interacting protein 2)
- PABPC4L (poly(A) binding protein cytoplasmic 4 like)
- ELAVL4 (ELAV like RNA binding protein 4)
- DDX3X (DEAD-box helicase 3 X-linked)
- KHDRBS2 (KH RNA binding domain containing, signal transduction associated 2)
- DAZAP1 (DAZ associated protein 1)
- PABPC4 (poly(A) binding protein cytoplasmic 4)
